Organism: Rattus norvegicus
Source: Gene Ontology annotations
Aspect: biological process
Evidence codes: ISO sequence orthology

Genes annotated directly (3):
- Lhcgr (luteinizing hormone/choriogonadotropin receptor): acts upstream of or within, ISO
- Stat5a (signal transducer and activator of transcription 5A): acts upstream of or within, ISO
- Stat5b (signal transducer and activator of transcription 5B): acts upstream of or within, ISO

GO term: development of animal secondary male sexual characteristics
The process whose specific outcome is the progression of the secondary male sexual characteristics over time, from their formation to the mature structures. In male mammals, examples include growth of axillary, chest, and pubic hair, voice changes, and testicular/penile enlargement. Development occurs in response to sex hormone secretion.
Identifier: GO:0046544
Synonyms: development of secondary male sexual characteristics; development of secondary male sexual characteristics, sensu Metazoa
Parent terms: is a development of animal secondary sexual characteristics; part of male sex differentiation
